Organism: Homo sapiens
Source: DSigDB
Evidence: PubChem bioassay activity

Targets (3):
- DRD2 (dopamine receptor D2)
- SLC12A5 (solute carrier family 12 member 5)
- VCP (valosin containing protein)

Compound: tegafur
